PMC2815088__F5
Homo sapiens, Harmonizome dataset PFOCR Pathway Figure Associations 2023

Hexosamine Signaling Pathway: O-GlcNAc cycling in feast or famine (Pathway Figure Optical Character Recognition, )

Study: PMC2815088
Link: https://pfocr.wikipathways.org/figures/PMC2815088__F5.html
Set type: pathway

Genes (10):
EEF2K, PTEN, IRS1, GSK3B, MTOR, SIRT1, TSC2, OGT, RHEB, EEF2
